Organism: Dictyostelium discoideum
Source: Gene Ontology annotations
Aspect: biological process
Evidence codes: IBA biological aspect of ancestor

Genes annotated directly (1):
- fah (fumarylacetoacetate hydrolase): involved in, IBA

GO term: homogentisate catabolic process
The chemical reactions and pathways resulting in the breakdown of homogentisate.
Identifier: GO:1902000
Synonyms: homogentisate breakdown; homogentisate catabolism; homogentisate degradation
Parent terms: is a phenol-containing compound catabolic process; is a benzene-containing compound metabolic process; is a monocarboxylic acid catabolic process
